Organism: Mus musculus (genes given as human orthologs)
Source: Harmonizome dataset MGI Mouse Phenotype Associations 2023
Set type: phenotype
Association: gene-phenotype associations from phenotyping studies of knockout mice
Measurement: association by various assays depending on phenotype

Genes (12):
- HOXA2 (homeobox A2)
- MET (MET proto-oncogene, receptor tyrosine kinase)
- HNRNPA1L2 (heterogeneous nuclear ribonucleoprotein A1 like 2)
- CACNA1S (calcium voltage-gated channel subunit alpha1 S)
- PAX3 (paired box 3)
- EDN1 (endothelin 1)
- HOXA3 (homeobox A3)
- STAC3 (SH3 and cysteine rich domain 3)
- DLX5 (distal-less homeobox 5)
- DPP9 (dipeptidyl peptidase 9)
- CAPN6 (calpain 6)
- POMGNT1 (protein O-linked mannose N-acetylglucosaminyltransferase 1 (beta 1,2-))

Gene set: abnormal tongue muscle morphology
any structural anomaly of the muscular portion of the tongue (Mammalian Phenotype Ontology, MP_0004136)
